microRNA set: nucleotide-excision repair factor 3 complex (GO:0000112)
Species: Homo sapiens
Database: miEAA, GO Annotations indirect mature

microRNAs (3):
- hsa-miR-186-5p
- hsa-miR-192-5p
- hsa-miR-215-5p
